PVQR
Caenorhabditis elegans, Alliance of Genome Resources curated wild-type expression

Interneuron, projects along ventral cord to ring

Identifier: WBbt:0004074
Parent terms: is a lumbar right ganglion neuron; is a PVQ

Genes expressed here (92):
- acc-2 (Acetylcholine-gated chloride channel subunit acc-2): (Nematoda Life Stage, in situ reporter) PMID:33378642
- ace-2 (Carboxylic ester hydrolase): (Nematoda Life Stage, in situ reporter) PMID:12911746
- acr-15 (Acetylcholine receptor subunit alpha-type acr-15): (Nematoda Life Stage, in situ reporter) PMID:17081982
- acr-2 (Acetylcholine receptor subunit beta-type acr-2): (Nematoda Life Stage, in situ reporter) PMID:20027209
- acr-5 (Acetylcholine receptor subunit alpha-type acr-5): (Nematoda Life Stage, in situ reporter) PMID:33378642
- arrd-4 (Arrestin C-terminal-like domain-containing protein): (Nematoda Life Stage, in situ reporter) PMID:33378642
- asic-1 (Degenerin-like protein asic-1): (Nematoda Life Stage, in situ reporter) PMID:36200489; (Nematoda Life Stage, in situ reporter) PMID:19037257
- cam-1 (Tyrosine-protein kinase receptor cam-1): (Nematoda Life Stage, in situ reporter) PMID:10556063; (Nematoda Life Stage, in situ reporter) PMID:28993416
- ceh-100 (Homeobox domain-containing protein): (L4 larva Ce, expression assay) PMID:32814896
- ceh-14 (LIM/homeobox protein ceh-14): (Nematoda Life Stage, in situ reporter) PMID:33378642; (Nematoda Life Stage, in situ reporter) PMID:23608457; 2 more
- ceh-18 (Homeobox protein ceh-18;POU domain protein): (L4 larva Ce, in situ reporter) PMID:32814896
- ceh-21 (Homeobox protein ceh-21): (L4 larva Ce, in situ reporter) PMID:32814896
- ceh-30 (Homeobox protein ceh-30): (L4 larva Ce, in situ reporter) PMID:32814896
- ceh-38 (Homeobox protein ceh-38;One cut domain family member): (L4 larva Ce, in situ reporter) PMID:32814896
- ceh-39 (Homeobox protein ceh-39): (L4 larva Ce, in situ reporter) PMID:32814896
- ceh-41 (Homeobox domain-containing protein): (L4 larva Ce, in situ reporter) PMID:32814896
- ceh-43 (Homeobox domain-containing protein;Homeobox protein ceh-43): (Nematoda Life Stage, in situ reporter) PMID:11747075; (L4 larva Ce, in situ reporter) PMID:32814896
- ceh-44 (Homeobox protein cut-like ceh-44): (L4 larva Ce, expression assay) PMID:32814896
- ceh-48 (One cut domain family member): (L4 larva Ce, in situ reporter) PMID:32814896
- ceh-5 (Homeobox protein ceh-5): (Nematoda Life Stage, in situ reporter) PMID:32601060
- ceh-58 (Homeobox domain-containing protein): (L4 larva Ce, expression assay) PMID:32814896
- ceh-74 (Homeobox domain-containing protein): (L4 larva Ce, in situ reporter) PMID:32814896
- ceh-82 (Homeobox domain-containing protein): (L4 larva Ce, in situ reporter) PMID:32814896
- ceh-88 (Homeobox domain-containing protein): (L4 larva Ce, in situ reporter) PMID:32814896
- ceh-89 (Homeodomain-only protein): (L4 larva Ce, expression assay) PMID:32814896
- chdp-1 (Calponin homology domain-containing protein): (larva Ce, in situ reporter) PMID:27415421; (adult Ce, in situ reporter) PMID:27415421; 1 more
- coq-8 (Atypical kinase coq-8, mitochondrial): (Nematoda Life Stage, in situ reporter) PMID:16412698
- dcar-1 (G-protein coupled receptors family 1 profile domain-containing protein): (Nematoda Life Stage, in situ reporter) PMID:22090488; (Nematoda Life Stage, in situ reporter) PMID:25086774
- del-9 (DEgenerin Like): (Nematoda Life Stage, in situ reporter) PMID:36342909
- dgn-1 (Dystroglycan 1): (Nematoda Life Stage, in situ reporter) PMID:22275151
- dkf-1 (Serine/threonine-protein kinase dkf-1): (Nematoda Life Stage, in situ reporter) PMID:16613841
- dkf-2 (Serine/threonine-protein kinase dkf-2): (Nematoda Life Stage, in situ reporter) PMID:19671928
- dop-1 (Dopamine receptor 1): (Nematoda Life Stage, in situ reporter) PMID:14568548
- dop-6 (G-protein coupled receptors family 1 profile domain-containing protein): (Nematoda Life Stage, in situ reporter) PMID:33378642; (Nematoda Life Stage, in situ reporter) PMID:27984591
- eat-4 (Major facilitator superfamily (MFS) profile domain-containing protein;putative vesicular glutamate transporter eat-4): (Nematoda Life Stage, in situ reporter) PMID:33378642; (Nematoda Life Stage, in situ reporter) PMID:24243022
- egl-47 (putative G-protein coupled receptor egl-47): (Nematoda Life Stage, in situ reporter) PMID:15456826
- flp-26 (GGAGEPLAFSPDMLSLRF-amide): (Nematoda Life Stage, in situ reporter) PMID:33378642
- fmi-1 (Cadherin EGF LAG seven-pass G-type receptor fmi-1): (Nematoda Life Stage, in situ reporter) PMID:20876647; (Nematoda Life Stage, in situ reporter) PMID:23376536
- frpr-18 (FMRFamide peptide receptor frpr-18): (Nematoda Life Stage, in situ reporter) PMID:27585848
- gcy-12 (Receptor-type guanylate cyclase gcy-12): (Nematoda Life Stage, in situ reporter) PMID:26434723
- glr-1 (Glutamate receptor 1): (Nematoda Life Stage, in situ reporter) PMID:11222641; (Nematoda Life Stage, in situ reporter) PMID:7477293; 1 more
- glr-5 (GLutamate Receptor family (AMPA)): (Nematoda Life Stage, in situ reporter) PMID:11222641
- gpa-14 (Guanine nucleotide-binding protein alpha-14 subunit): (Nematoda Life Stage, in situ reporter) PMID:10192394
- gpa-18 (G Protein, Alpha subunit): (Nematoda Life Stage, in situ reporter) PMID:33378642
- gpa-9 (Guanine nucleotide-binding protein alpha-9 subunit): (Nematoda Life Stage, in situ reporter) PMID:10192394
- hlh-14 (Helix-loop-helix protein 14): (Nematoda Life Stage, in situ reporter) PMID:21698137; (Nematoda Life Stage, in situ reporter) PMID:14627726
- inx-13 (Innexin): (Nematoda Life Stage, in situ reporter) PMID:19621339
- inx-19 (Innexin-19): (Nematoda Life Stage, in situ reporter) PMID:17512411; (Nematoda Life Stage, in situ reporter) PMID:23093425
- inx-3 (Innexin-3): (Nematoda Life Stage, in situ reporter) PMID:19621339
- inx-7 (Innexin;Innexin-7): (Nematoda Life Stage, in situ reporter) PMID:19621339
- irx-1 (Putative iroquois-class homeodomain protein irx-1): (L4 larva Ce, in situ reporter) PMID:32814896
- lgc-57 (Glycine receptor subunit beta-type 4): (Nematoda Life Stage, in situ reporter); (Nematoda Life Stage, in situ reporter) PMID:33378642
- lin-11 (Protein lin-11): (L4 larva Ce, expression assay) PMID:32814896; (Nematoda Life Stage, in situ reporter) PMID:11546744; 2 more
- lin-41 (Protein lin-41): (Nematoda Life Stage, expression assay) PMID:35622497
- mir-124 (ncRNA): (Nematoda Life Stage, in situ reporter) PMID:20176573
- mir-234 (ncRNA): (larva Ce, in situ reporter) PMID:31200102; (3-fold embryo Ce, in situ reporter) PMID:31200102; 2 more
- mpz-1 (PDZ domain-containing protein): (Nematoda Life Stage, in situ reporter) PMID:16890216
- nhr-83 (pseudo): (Nematoda Life Stage, in situ reporter) PMID:10545240
- nlp-17 (Neuropeptide-Like Protein): (adult Ce, in situ reporter) PMID:37426742; (comma embryo Ce, in situ reporter) PMID:37426742; 5 more
- nmgp-1 (Neuronal Membrane GlycoProtein): (adult hermaphrodite Ce, in situ reporter) PMID:34816431
- npr-11 (Putative neuropeptide Y receptor 11): (Nematoda Life Stage, in situ reporter) PMID:32576621
- npr-17 (putative G-protein coupled receptor C06G4.5): (Nematoda Life Stage, in situ reporter) PMID:20534837
- npr-2 (G-protein coupled receptors family 1 profile domain-containing protein): (Nematoda Life Stage, in situ reporter) PMID:25527285
- ntr-1 (G-protein coupled receptors family 1 profile domain-containing protein;Nematocin receptor 1): (Nematoda Life Stage, in situ reporter) PMID:23112335
- ntr-2 (Nematocin receptor 2): (Nematoda Life Stage, in situ reporter) PMID:23112335
- pros-1 (Homeobox protein prospero homolog 1): (L4 larva Ce, in situ reporter) PMID:32814896
- pxn-2 (Peroxidasin homolog pxn-2): (Nematoda Life Stage, in situ reporter) PMID:20876652
- qui-1 (Protein qui-1): (Nematoda Life Stage, expression assay) PMID:35201977; (Nematoda Life Stage, in situ reporter) PMID:14988722
- sax-3 (Protein sax-3): (Nematoda Life Stage, in situ reporter) PMID:33378642; (Nematoda Life Stage, in situ reporter) PMID:9458046
- ser-1 (G-protein coupled receptors family 1 profile domain-containing protein): (Nematoda Life Stage, in situ reporter) PMID:16291940
- ser-3 (G-protein coupled receptors family 1 profile domain-containing protein): (Nematoda Life Stage, in situ reporter) PMID:17021164
- snet-1 (Protein snet-1): (Nematoda Life Stage, in situ reporter) PMID:20929849
- snf-11 (Transporter): (Nematoda Life Stage, in situ reporter) PMID:15542610
- sra-6 (Serpentine receptor class alpha-6): (Nematoda Life Stage, in situ reporter) PMID:12490565; (Nematoda Life Stage, in situ reporter) PMID:28143932; 2 more
- sre-4 (Serpentine Receptor, class E (Epsilon)): (Nematoda Life Stage, in situ reporter) PMID:29293491
- srg-32 (Serpentine receptor class gamma): (Nematoda Life Stage, in situ reporter) PMID:29293491; (Nematoda Life Stage, in situ reporter) PMID:33378642
- srh-277 (Serpentine Receptor, class H): (Nematoda Life Stage, in situ reporter) PMID:29293491
- sri-1 (Serpentine Receptor, class H): (Nematoda Life Stage, in situ reporter) PMID:29293491
- sru-17 (Serpentine Receptor, class U): (Nematoda Life Stage, in situ reporter) PMID:29293491
- srv-32 (G-protein coupled receptors family 1 profile domain-containing protein): (Nematoda Life Stage, in situ reporter) PMID:33378642; (Nematoda Life Stage, in situ reporter) PMID:29293491
- str-84 (Serpentine receptor class r-10): (Nematoda Life Stage, in situ reporter) PMID:29293491
- ugt-50 (Putative UDP-glucuronosyltransferase ugt-50;UDP-glucuronosyltransferase;glucuronosyltransferase): (Nematoda Life Stage, in situ reporter) PMID:15693946
- uig-1 (PH domain-containing protein;Protein vav): (Nematoda Life Stage, in situ reporter) PMID:31042115
- unc-36 (Voltage-dependent calcium channel unc-36): (Nematoda Life Stage, in situ reporter) PMID:16838374
- unc-53 (Adapter protein unc-53;Calponin-homology (CH) domain-containing protein): (Nematoda Life Stage, in situ reporter) PMID:12091307
- unc-6 (Netrin unc-6): (Nematoda Life Stage, in situ reporter) PMID:8562088
- unc-7 (Innexin;Innexin unc-7): (Nematoda Life Stage, in situ reporter) PMID:19621339
- unc-73 (CRAL-TRIO domain-containing protein;DH domain-containing protein;Rho guanine nucleotide exchange factor 26;Triple functional domain protein): (Nematoda Life Stage, in situ reporter) PMID:16140983
- unc-9 (Innexin;Innexin unc-9): (Nematoda Life Stage, in situ reporter) PMID:19621339
- vab-15 (Homeobox protein vab-15): (L4 larva Ce, in situ reporter) PMID:32814896
- zag-1 (Zinc finger E-box-binding homeobox protein zag-1): (L4 larva Ce, in situ reporter) PMID:32814896; (Nematoda Life Stage, in situ reporter) PMID:30291162
- zig-5 (Zwei Ig domain protein zig-5): (Nematoda Life Stage, in situ reporter) PMID:11809975
